TET2 (tet methylcytosine dioxygenase 2)
Homo sapiens, ChEA3 tissue library, fibroblast

Content: genes co-expressed with the factor in samples of this tissue

Co-expressed genes (300):
BIRC6 MYT1L CEP85L IGF1 RUFY3 APC KIDINS220 GPRIN3 CSRNP3 BCL2L1 SYNE1 HERC1 SBF2 GRM5 CLASP2 KIF5C TTBK1 FOXK1 NCAM2 HLF MGA BLTP1 RIMBP2 ASH1L PIK3R1
NCOA1 CAMK4 BLOC1S6 SNAP25 DST TBC1D8B ZC3H6 DUSP8 RALGAPA1 XPR1 TMOD2 PPM1L DICER1 MED13 CRY2 KMT2C PCSK1N NRSN1 DCLK1 DUSP26 TMEM45A MATR3 SNAP91 R3HDM2P1 ZBTB37
KRTAP5-2 WDFY3 RORA RARB KPNA5 ABCD2 KIAA1328 TRIM9 SECISBP2L RLF ZDBF2 NBEA MIPOL1 RGPD5 CNTN1 KMT2A REV3L SPTBN1 MTCL3 HAPSTR1 RANBP2 SPG11 PHF3 FBXL21P ARHGEF12
ZNF776 CYFIP2 SCD5 KALRN AFF4 GRIA2 NEDD4 ITPR1 ZNF609 UBR5 RLIM ZNF91 TAOK1 HIVEP2 WDR7 LSAMP RRAGD ADGRB3 FAT3 FRK MORC4 NSG2 SRGAP3 SYT1 NOPCHAP1
MGAT4C INTU SLC23A2 AVL9 AC012078.2 ROBO1 FBXW7 LNPEP COL25A1 SCRT1 LRP1B MYCBP2 SLC4A10 HDAC9 SF3B1 KIF1B TNRC6B PEG10 RC3H2 FTO PPARGC1A HELZ DLX1 CEP350 SLC8A3
LMTK2 CDR1 STMN4 DLX2 TULP4 PPFIA2 FAM241A FAT4 MAP3K10 NCAM1 HECTD4 SCAF8 SYP HECTD1 ZNF292 SCAMP5 LIN7A ANKRD17 BRAF MIA3 THSD7A KDM5B HSPA4L CPEB4 HS6ST3
NRXN2 RPAP2 CLCN4 ASTN2 DNM3 DOCK3 TXLNB DOK6 VPS13D CPE EFNA3 PPP1R12B ATP2B3 WAC AKAP9 SLC8A1 CHD9 CNTN5 RAPGEF4 BAZ2B VPS13C CCNL2P1 OLFM3 UBC BRINP3
CLTC NF1 ANK2 ATRNL1 FEM1B KIF1A DUX4L8 CHST11 CPNE4 PSD CCSER1 BRSK1 MBD5 ROCK1P1 SCN2A DPY19L2P2 REL RGPD8 GUCY1A2 FBXO21 KIAA0513 PCDHAC1 PHC3 SPAG6 AKAP11
SESN3 AEN RMND5A CHD2 DDX6 ZNF274 GASK1B PRSS12 APBB1 BRWD1 ARHGAP20 APPBP2 UTRN TRPS1 ATAD2B ADAMTSL3 TRIL BX004987.1 BRINP2 KCNB1 PDE3A DDHD1 PRICKLE2 ADGRB2 CLASP1
NEXMIF NBAS NAV3 PODXL2 DCLK2 TANC1 RABEP1 FAM13C CAND1 RRM2B FAM228B MEF2C BRINP1 GTPBP1 SOD2 BMF RALYL FSIP2 UNC80 DLG2 KBTBD11 PLCXD2 PCLO DDX24 SFPQ
PPM1D FAT1 DTX3 PITPNM1 ASTN1 CDK5R2 RALGAPB FOXO6 LCOR ZBTB20 SACS EGF DYRK2 KRTAP5-1 GDF11 FRRS1L PCM1 TIGD1 GIGYF2 GPR149 SMG1 ZNF644 SLC7A14 SUSD4 ZFR
JMY PCDH15 ZFAT SULT1B1 PDE4DIP ZDHHC11B MYO9A PNOC HR CHD8 PCNX1 CYSLTR1 NAP1L2 MCC DNM1P51 RC3H1 FAM171A2 ATXN1 RBM15 ASB3 SEMA6D PDE4D ARHGAP5 OR11M1P RP3-403A15.5
